Progressive Myoclonus Epilepsy 11
Homo sapiens, Rat Genome Database disease ontology annotations

Identifier: DOID:9003902
Synonyms: EPM11; progressive myoclonic epilepsy 11; SEMA6B-RELATED CONDITION
Parent terms: is a progressive myoclonus epilepsy
Evidence codes: IAGP association of genotype and phenotype

Genes annotated directly (1):
- SEMA6B (semaphorin 6B): IAGP from ClinVar; IAGP from OMIM; IAGP from ClinVar PMID:25741868; 2 more
